Gene list: Negative Regulation of Cell Cycle G2/M Phase Transition (GO:1902750)
Species: Homo sapiens
Database: Enrichr library GO Biological Process 2026
Set type: genes annotated to a Gene Ontology biological process
Resource: http://www.geneontology.org/

Genes (13):
MACROH2A1, AVEN, PKMYT1, WEE1, PINX1, STK35, ATF5, HEXIM2, RFPL1, PDIK1L, FHL1, GTPBP4, GPR132
